regulation of sodium ion transport
Mus musculus, Gene Ontology annotations

Any process that modulates the frequency, rate or extent of the directed movement of sodium ions (Na+) into, out of or within a cell, or between cells, by means of some agent such as a transporter or pore.

Identifier: GO:0002028
Synonyms: regulation of Na+ transport; regulation of sodium transport
Parent terms: is a regulation of metal ion transport
Regulates: regulates sodium ion transport
Child terms with annotated genes: positive regulation of sodium ion transport (45); negative regulation of sodium ion transport (16); regulation of sodium ion transmembrane transport (46)
Aspect: biological process
Evidence codes: IBA biological aspect of ancestor; IDA direct assay; IEA electronic annotation; IMP mutant phenotype; ISO sequence orthology; ISS sequence or structural similarity

Genes annotated directly (15):
- Scn1b (sodium channel, voltage-gated, type I, beta): involved in, IMP PMID:17884088; ISO; IEA
- Nedd4l (neural precursor cell expressed, developmentally down-regulated gene 4-like): acts upstream of or within, IDA PMID:32175648
- Adrb2 (adrenergic receptor, beta 2): acts upstream of or within, IMP (regulates sodium ion transport) PMID:15016730
- Ywhah (tyrosine 3-monooxygenase/tryptophan 5-monooxygenase activation protein, eta polypeptide): involved in, IEA; ISO; ISS PMID:16728661
- Nos1 (nitric oxide synthase 1, neuronal): acts upstream of or within, IMP (regulates sodium ion transport) PMID:12074580 | involved in, IEA
- Camk2d (calcium/calmodulin-dependent protein kinase II, delta): acts upstream of or within, IDA (regulates sodium ion transport) PMID:20877009
- Per1 (period circadian clock 1): involved in, IMP PMID:24610784
- Atp1a1 (ATPase, Na+/K+ transporting, alpha 1 polypeptide): involved in, ISS; ISO
- Nos3 (nitric oxide synthase 3, endothelial cell): acts upstream of or within, IMP (regulates sodium ion transport) PMID:12074580 | involved in, IEA
- Dmpk (dystrophia myotonica-protein kinase): acts upstream of or within, IMP (regulates sodium ion transport) PMID:11526199
- Wnk1 (WNK lysine deficient protein kinase 1): involved in, ISS; ISO
- Drd2 (dopamine receptor D2): acts upstream of or within, IMP (regulates sodium ion transport) PMID:11566895
- Tgfb1 (transforming growth factor, beta 1): acts upstream of or within, IDA PMID:16941024
- Sptbn4 (spectrin beta, non-erythrocytic 4): acts upstream of or within, IMP (regulates sodium ion transport) PMID:20877009
- Sik1 (salt inducible kinase 1): involved in, ISS; ISO; IEA

Genes annotated directly: involved in, ISO (5):
- P2rx4 (purinergic receptor P2X, ligand-gated ion channel 4)
- P2rx7 (purinergic receptor P2X, ligand-gated ion channel, 7)
- Scnn1b (sodium channel, nonvoltage-gated 1 beta)
- Slc8a1 (solute carrier family 8 (sodium/calcium exchanger), member 1)
- Slc9a3 (solute carrier family 9 (sodium/hydrogen exchanger), member 3)

Genes annotated directly: involved in, IBA (4):
- Nkain1 (Na+/K+ transporting ATPase interacting 1)
- Nkain2 (Na+/K+ transporting ATPase interacting 2)
- Nkain3 (Na+/K+ transporting ATPase interacting 3)
- Nkain4 (Na+/K+ transporting ATPase interacting 4)

Further genes annotated to more specific terms (61):
- Wnk4 (WNK lysine deficient protein kinase 4)
- Fxyd5 (FXYD domain-containing ion transport regulator 5)
- Atp1b3 (ATPase, Na+/K+ transporting, beta 3 polypeptide)
- Atp1b2 (ATPase, Na+/K+ transporting, beta 2 polypeptide)
- Bpifa1 (BPI fold containing family A, member 1)
- Arf1 (ARF GTPase 1)
- Prss8 (serine protease 8 (prostasin))
- Cxcl1 (C-X-C motif chemokine ligand 1)
- Serpine2 (serine (or cysteine) peptidase inhibitor, clade E, member 2)
- Gnas (GNAS complex locus)
- Nkx2-5 (NK2 homeobox 5)
- Fgf13 (fibroblast growth factor 13)
- Akt2 (Akt serine/threonine kinase 2)
- Fxyd3 (FXYD domain-containing ion transport regulator 3)
- Kcnq1 (potassium voltage-gated channel, subfamily Q, member 1)
- Wnk3 (WNK lysine deficient protein kinase 3)
- Gper1 (G protein-coupled estrogen receptor 1)
- Mllt6 (myeloid/lymphoid or mixed-lineage leukemia; translocated to, 6)
- Slmap (sarcolemma associated protein)
- Atp2b4 (ATPase, Ca++ transporting, plasma membrane 4)
- Cnksr3 (Cnksr family member 3)
- Bpifa5 (BPI fold containing family A, member 5)
- Akt3 (Akt serine/threonine kinase 3)
- Fxyd6 (FXYD domain-containing ion transport regulator 6)
- Drd3 (dopamine receptor D3)
- Stk39 (serine/threonine kinase 39)
- Chp1 (calcineurin-like EF hand protein 1)
- Atp1b1 (ATPase, Na+/K+ transporting, beta 1 polypeptide)
- Scn2b (sodium channel, voltage-gated, type II, beta)
- Scn5a (sodium channel, voltage-gated, type V, alpha)
- Cntn1 (contactin 1)
- Wnk2 (WNK lysine deficient protein kinase 2)
- Fgf12 (fibroblast growth factor 12)
- Fxyd2 (FXYD domain-containing ion transport regulator 2)
- Sgk1 (serum/glucocorticoid regulated kinase 1)
- Osr1 (odd-skipped related transcription factor 1)
- Kif5b (kinesin family member 5B)
- Ank3 (ankyrin 3, epithelial)
- Ahcyl1 (S-adenosylhomocysteine hydrolase-like 1)
- Nedd4 (neural precursor cell expressed, developmentally down-regulated 4)
- Cav3 (caveolin 3)
- Tesc (tescalcin)
- Dmd (dystrophin, muscular dystrophy)
- Dnm2 (dynamin 2)
- Fxyd7 (FXYD domain-containing ion transport regulator 7)
- Scn3b (sodium channel, voltage-gated, type III, beta)
- Rangrf (RAN guanine nucleotide release factor)
- Fxyd1 (FXYD domain-containing ion transport regulator 1)
- Scn4b (sodium channel, type IV, beta)
- Commd1 (COMM domain containing 1)
- Ptpn3 (protein tyrosine phosphatase, non-receptor type 3)
- Ikbkb (inhibitor of kappaB kinase beta)
- Gpd1l (glycerol-3-phosphate dehydrogenase 1-like)
- Tmem168 (transmembrane protein 168)
- Nherf1 (NHERF family PDZ scaffold protein 1)
- Agrn (agrin)
- Akt1 (Akt serine/threonine kinase 1)
- Pcsk9 (proprotein convertase subtilisin/kexin type 9)
- Fgf14 (fibroblast growth factor 14)
- Snta1 (syntrophin, acidic 1)
- Fxyd4 (FXYD domain-containing ion transport regulator 4)
